Cell type: Lymphocyte cells, Skin
Species: Mus musculus
Database: singleCellBase
Subtypes: Innate lymphoid cells (ILCs)
Papers: Homeostatic Control of Sebaceous Glands by Innate Lymphoid Cells Regulates Commensal Bacteria Equilibrium
Tissue: Skin

Markers, PMID 30712873 (1):
- Thy1 (thymus cell antigen 1, theta)
